Organism: Homo sapiens
Source: Probes & Drugs

Targets (4):
- ALDH2 (aldehyde dehydrogenase 2 family member): biochemical pActivity 6.64
- ALDH1A2 (aldehyde dehydrogenase 1 family member A2): inhibitor; covalent; biochemical pActivity 6.82
- ALDH1A3 (aldehyde dehydrogenase 1 family member A3): biochemical pActivity 6.66
- ALDH1A1 (aldehyde dehydrogenase 1 family member A1): biochemical pActivity 6.76

Compound: WIN 18446
